Organism: Homo sapiens
Source: ChIP-Atlas target genes
Method: ChIP-seq peaks within 1 kb of the transcription start site, averaged over public experiments; at most 1,000 genes are listed

Genes ranked by mean peak score (1000):
MRPS17, NPAS4, MOGAT3, SLC35B3, XKR7, CDK2AP1, HMCES, ZDHHC13, RBMS1, CLPX, NFKBIL1, ATP6V1G2, NET1, TEP1, CSTF1, AURKA, CIDEC, ETS2, IQSEC3, EIPR1, ZNF23, IGSF23, EHBP1, SPRED2, CD68,
ZBTB46, RAB4B, ABCC6, KLHL12, HTR5A, DHRS4L2, DHRS4, SRF, TBC1D10C, ARFGEF2, ADIPOR1, MTRNR2L2, CELSR3, NCK1, TOR4A, NBPF11, ZCCHC3, ZBTB20, TRMT11, SF3A2, PLEKHJ1, GLRA1, RAB37, SLC19A3, SLC25A45,
LYRM1, DCUN1D3, GTF2H4, SLC12A9, SERPINH1, VWA7, CMTM3, L1CAM, SMPD2, PPIL6, MRAS, EIF3F, EPHA10, XPO7, DENND2B, ARHGEF3, TUBG2, GNAI3, CLTA, MTRNR2L8, RAB17, ATOX1, NFE2, CEMIP2, RGPD8,
RGPD6, RGPD5, CPLX2, VAX2, SRSF3, KIF21A, UNC13D, UBE2K, SNAP25, ASPM, TUBG1, RETREG3, PLPPR1, ST6GAL1, NCOA5, TMEM208, FBXL9P, P2RX6, ABCB1, TOR1AIP1, IFT74, CYCS, RANBP3, PHF14, NBPF12,
BARHL1, KRT18, SAYSD1, BMP4, KCNAB2, ZC3H4, SMURF1, PDCD4, FAH, PTPN12, GLIS2, HLA-C, TPRKB, PARP2, ZNF566, MAPK8IP2, WDHD1, SOCS4, RAVER2, SCD, DAXX, BTG1, LARGE1, SERPINI1, PDCD10,
ELF1, NDRG2, WDR1, NDUFAF5, ESF1, RINT1, SVBP, ERMAP, GATA6, ACOX2, ARHGAP18, PNP, ACSM5, HEMK2, MRPL24, ELF2, ITGB3, MYCBP, YEATS4, STX16, SLC43A1, GMEB1, CDIP1, MANBAL, SST,
PROX1, SLC7A6OS, PRMT7, PGPEP1, PAK1IP1, C6orf52, KLHL20, TMEM242, TMEM177, RPL22, PC, CASP8, IGF2BP2, ATP10D, MNMIP1, KDM3A, DLD, EP300, TMEM170A, TXNDC5, NR2F6, RAB15, TVP23C, MLF2, H4C12,
GRM1, CNOT2, TJAP1, FAU, HES3, SPTSSB, GPRC5C, WBP4, CDKN1A, LARP1, NFATC2, TNFRSF10D, PPP1R7, PASK, TMEM182, SORT1, SLC67A2, TRIM39, TATDN3, NSL1, HEXB, ZMAT3, NDEL1, USP32, SLC12A5,
ZNF559-ZNF177, ZNF559, HPCA, ASL, STARD6, C18orf54, PEX3, ADAT2, DHX40, CTSC, DDX39B, GDA, CA11, KREMEN1, FAM135A, DTD2, DMXL2, SPTLC1, SP100, RFC1, FANK1, LEMD3, CDK12, TJP3, PPP6C,
AZGP1, RREB1, ATP1A1, DNM1L, FAM184A, PSMD2, PBX2, NR3C1, GAREM1, GXYLT2, PISD, PIK3R3, PMS2, NEO1, AIMP2, KANSL1, SDCBP2, OPN3, CHML, ATP2C1, TRMT6, MCM8, MED23, HTR1E, VOPP1,
SNRPB2, PSMD11, SLC25A21, NLK, DDX3X, SPRYD7, HECTD1, RABGGTA, SPPL2A, CHGA, FITM2, HDHD2, AATF, CEACAM1, AUH, SCARA3, LMO7, SVOP, SULT1C2, FAM227B, DTWD1, CDK5RAP1, ZNF48, PLEKHM3, NME1-NME2,
NME1, FRAS1, SMIM8, SCFD1, COX16, DHX30, RSPH3, CCT5, ATPSCKMT, RUNX2, ZNF286A, TTLL1, CYP4A22, GOPC, NDUFAF1, SPRY1, RPL13, RBM28, PDE1C, WDR93, ROBO1, PEX11A, NOC3L, GINS1, ARFGEF1,
STEAP2, LRRC8D, DBI, C2orf76, TMEM145, OGDHL, STMN3, SCAF4, BRMS1L, LRRC59, TMEM168, USPL1, REXO2, HMGB1, EPHB4, TMEM59, SCG3, LTV1, MIDEAS, CBX7, APOC1, APPBP2, PCNA, SLC39A3, PIGF,
GCH1, CRIPT, C14orf119, ACIN1, NPM2, FOXO3B, COA3, CNTD1, TNNI2, SEC23A, FUCA2, ZNF593, ERAP2, PRMT5, H4C11, CKLF-CMTM1, CKLF, LHFPL5, NPPB, HPX, CHGB, EIF2B3, CMTR2, MRPL17, INTS12,
GSTCD, RPS6, ARL6IP1, PKP4, KCNH6, CASC3, AP3S2, ABCD4, TMEM219, WHR1, DXO, SNX5, MGME1, RANBP2, KIAA1586, FUS, FANCI, PTPRN, C17orf75, MTERF1, CALM2, ANK1, GSTA4, GNG4, NRL,
GRM2, ALKBH3, MSH2, ADSL, FUT5, TEFM, SLC39A11, KATNA1, G2E3, PMVK, SLC25A48, CDAN1, DCP1A, CCT8, ZBTB38, TMEM18, PNPT1, HEPACAM, HDAC4, ZNF2, GCA, ZKSCAN8, VTA1, NMBR, BRAT1,
VWC2L, POLR2J3, NANP, TEDC2, SRP54, CPQ, F2, RPS15A, PTEN, KLLN, IFNAR1, ECHDC1, ZNF527, NNMT, CAP1, ATXN7, TDP2, RBMS2, ACOT13, N4BP2L2, NDUFA12, PABPC1, MFAP3, FAM114A2, BMPER,
BLOC1S5, SLC25A47, NAGK, IQUB, DNAJC6, ZDBF2, ERCC4, SNRPB, IPO4, GEMIN2, KLHL11, MIA2, FABP1, ZNG1B, PSMD3, ZNF219, XRN2, IQCB1, EAF2, CCDC32, ACBD6, ATP5MC1, PABIR3, LARP4, FRA10AC1,
MOB4, C2orf42, ODC1, MMADHC, VDAC3, MRS2, IARS1, CNTRL, C5, TAMM41, MTIF2, INTS6, HMGN2, DISP1, FANCL, TTI2, ENOSF1, BTN2A2, MRPL39, MFF, ALG1, UGGT1, TOMM5, CRNKL1, CFAP61,
ANP32E, RMND5A, MORN2, DHX57, VSX1, SCN9A, GZF1, CDK5RAP3, SNF8, PTPN4, PACC1, ESD, PRKAA1, NDUFC2-KCTD14, NDUFC2, MRPL44, ERP29, CD14, WFDC3, TRIP4, TINF2, ST3GAL3, LOC101927572, ITPR2, DNTTIP1,
ALKBH6, WDR36, UBTD2, MRPL58, KCNH4, DROSHA, C5orf22, GCFC2, GART, TNFRSF21, CORO1A, ANKRD36, YAE1, USP48, DNAJC19, UFL1, NT5C3B, KLHL10, NOL7, NCOA3, TRPC1, SLC24A1, INTS14, PYGB, AHCYL2,
MMP24, EVI5, ZFAND3, TMEM186, TACO1, PMM2, KATNAL1, RPL31, CBFA2T2, UNC80, SDR39U1, RIOK1, RAB5IF, HSPE1-MOB4, HSPE1, HSPD1, CAGE1, BPHL, AARS2, TRA2B, TATDN1, NDUFB9, G6PC3, IFT38, RBM4,
PHF20, PCSK1N, COX5B, DDX19B, COQ9, CIAPIN1, CD320, USP33, SPA17, SIAE, PPM1H, HIBCH, GNPDA2, EDEM2, ALDOA, WASHC2C, VGF, TMEM169, RMDN2, PECR, LPAR5, UCHL5, RO60, WTAP, SOD2,
PHF1, CLK1, LYSMD3, TLDC2, RPL37A, PRRG2, NOSIP, USP4, RUSF1, MTF2, HSPG2, DDX1, AIP, ABT1, ZNF200, KNOP1, DUS2, DDX28, ARHGAP39, MIPOL1, TUFM, THTPA, SH2B1, RNF103-CHMP3, RIOK2,
LOC112694756, FAM110A, ZNF343, RAMAC, SYN3, NUTF2, MRPL27, HEATR3, EME1, CENPT, ARL4A, ZCCHC9, UBE2Q1, SC5D, CYB5R4, ARRB1, AP1G2, TMEM181, NDUFA8, MORN5, CRLS1, ZNF391, TSKU, TRMT2B, SLAIN2,
SCAF11, MGA, NHSL3, AAR2, TZMP1, LDHA, LAMTOR4, HERC5, RBP4, PTRHD1, CUL9, CENPO, AHI1, TMEM14B, SMAP2, RPL28, LARS2, HMGCS1, COPS8, ATP5F1B, ABI1, NUBP1, VPS29, RTTN, RAD9B,
OPA1, DCAF11, RECQL, MNAT1, GOLT1B, GLS2, FAM177A1, TMX3, TIGD1, SCGN, PSMC6, EIF4E2, CCDC102B, ATP5IF1, TTI1, TRAF6, RPRD1B, RPAP2, RAG1, KATNBL1, GLMN, ETFDH, C4orf46, ZNF337, TSLIG3B,
CCT2, TAF1C, SNRPC, MARCHF9, HUS1, FAM53C, FAM13B, CDC25C, ARHGAP5, ABHD12, ZNFX1, ZNF823, WDR5, TRIM56, SLC30A6, SEC14L1, RPL37, PIGM, DHRS3, ARID2, ANKRD36C, ZNF473, ZC3H15, VRK3, SYNJ1,
NUDC, GDPD1, DNAH6, CCNC, VRK2, USP37, TOMM34, SNRNP48, RPL10A, RBM12, NOL11, MRPL21, IGHMBP2, HAUS4, DNMT3A, CPNE1, CNOT9, APMAP, SCAF8, PSMA1, MRPL42, IL7, C18orf21, ZSCAN30, ZSCAN12,
ZNF232, TCFL5, TBC1D15, NXF1, FGG, EGLN2, ZNF133, TRMT61B, RBIS, H4C15, H4C14, CYP4F3, LOC389831, HNF4G, CCDC66, ANKRD46, TRIM25, RPL5, ROMO1, NFS1, NFKBIA, METTL9, KLHL9, GPR108, CRYM,
RPS3, NOB1, NHLRC1, NFYC, COMMD1, ALDH3A2, ZNF621, SNRPD3, NBPF1, GUCD1, VCF1, MTNAP1, VPS25, PSMD12, PDE7A, PARL, FAN1, ERCC6L2, DARS1, ASNSD1, ASDURF, ZNF484, TRDMT1, SURF4, SIKE1,
MDC1, KRR1, IPO8, COP1, ZC3HAV1L, ZC3H6, TBC1D19, STAU1, PSMD14, NMNAT1, LZIC, KIF7, HEATR5A, EBAG9, DDX27, TSLIG1, SP6, SNRPG, RBBP4, PROS1, PALB2, IRF9, GMNN, ZBED11, DCTN5,
CEACAM18, ASPH, TRMT5, SPATC1L, SMIM26, SLC9B1, SLC38A6, PSMF1, PARPBP, NUP37, MIA3, HARS2, HARS1, GALNT2, ZNF451, ZNF235, TSEN54, RARS1, RAD50, POLG2, NRSN2, NDUFB6, NABP1, LMCD1, KPNA4,
EIF4A1, DDX19A, CASKIN2, RMDN1, PABPN1, NUP54, GSK3B, GORASP2, EPB41L4B, BMP2K, ZFYVE27, THOC3, STT3B, STK16, PARK7, PAAF1, H4C2, GLB1L, COA4, YTHDF3, RBBP9, MUL1, GTPBP8, DCP1B, CALD1,
TPT1, PHOSPHO2, HMGCR, GID8, DPY19L4, DIDO1, CFAP210, ZNF600, ZFAND5, TSFM, SRSF7, PLS1, LTA4H, LITAF, HNRNPH1, ERICH2, COG7, CEP295, ZSCAN26, UBFD1, TOMM22, TGOLN2, SULT1A2, SPNS1, IST1,
HEXIM1, EEF1AKMT1, EARS2, CHD1, BBS5, UNC50, RPL23, POLR1H, E2F6, COA5, CCDC59, SF3A3, OXSM, ORC2, NGLY1, NEURL2, LCK, EPM2A, CTSA, CDKN2AIP, ATR, PSMA6, MRNIP, MERTK, KAT5,
GP2, DPY30, ATF2, ACTR3, SLC3A2, NPC1, FANCA, CHEK1, PPP1R3D, PPP1R12A, PCBP2, OXA1L, ITPR1, FAM217B, ZNF549, ZBTB9, SAAL1, RBM34, NR0B2, MYH7B, KLHL27, GSS, FGFBP3, EPS8, CSE1L,
CDC27, CCT4, CAMK2D, BCL2L13, AARS1, ZNF436, SLC38A1, RAB18, QRICH1, PTP4A2, NUF2, NUDCD2, MRPL40, HMMR, HIRA, DBR1, CISD1, CIMIP6, RBM45, LAMTOR5, INO80C, GTF3C3, GINS3, FBXW2, BHLHA15,
ATP5MC2, APTX, ZNF142, SIRT5, PARG, NUP153, LURAP1L, FER, DNAH14, CD302, BCS1L, ADAT1, FAABTP, NSG2, TCAIM, RSL1D1, ITGAV, HEXA, AGGF1, ZNF319, USB1, STMP1, SLC25A13, GTF3C5, COCH,
CCDC126, SURF6, MTHFD2, C2orf69, USP15, OLA1, ISOC1, GPHRB, GDAP1, FBXO22, AKAP12, TMEM217, TBC1D22B, NOP9, DHRS1, ALCAM, TOX4, SLC35H1, SLC22A4, RAB2B, PANK2, LAPTM4A, EFTUD2, DNAAF19, USP40

Factor: ZKSCAN5 (zinc finger with KRAB and SCAN domains 5)
